Organism: Drosophila melanogaster
Source: Gene Ontology annotations
Aspect: molecular function
Evidence codes: IBA biological aspect of ancestor; IDA direct assay; IEA electronic annotation; NAS non-traceable author statement

Genes annotated directly (1):
- DCP2 (Decapping protein 2): enables, IDA PMID:18708044; IEA; IBA

Shown not to apply (1):
- DCP1 (Decapping protein 1): enables, IDA PMID:18708044

Complexes and other annotated entities (1):
- RNA decapping and exonuclease complex: enables, NAS PMID:19285948

GO term: 5'-(N(7)-methylguanosine 5'-triphospho)-[mRNA] hydrolase activity
Catalysis of the reaction: a 5'-end (N7-methyl 5'-triphosphoguanosine)-ribonucleoside in mRNA + H2O = a 5'-end phospho-ribonucleoside in mRNA + N7-methyl-GDP + H+.
Identifier: GO:0140933
Synonyms: m(7)GpppN-mRNA hydrolase activity
Parent terms: is a pyrophosphatase activity
